Gene set: curved
Species: Homo sapiens
Database: Harmonizome dataset GeneRIF Biological Term Annotations
Set type: biological term
Association: gene-biological term associations from literature-supported statements describing functions of genes
Measurement: association by literature curation

Genes (22):
- MYOC (myocilin)
- CRYAB (crystallin alpha B)
- PDE4D (phosphodiesterase 4D)
- SPTBN5 (spectrin beta, non-erythrocytic 5)
- KIF2C (kinesin family member 2C)
- SKA1 (spindle and kinetochore associated complex subunit 1)
- KCNE1 (potassium voltage-gated channel subfamily E regulatory subunit 1)
- SNCA (synuclein alpha)
- APP (amyloid beta precursor protein)
- CETP (cholesteryl ester transfer protein)
- APOA1 (apolipoprotein A1)
- CCR2 (C-C motif chemokine receptor 2)
- MMP1 (matrix metallopeptidase 1)
- APOE (apolipoprotein E)
- TGFBR2 (transforming growth factor beta receptor 2)
- LIPC (lipase C, hepatic type)
- COL3A1 (collagen type III alpha 1 chain)
- CLEC16A (C-type lectin domain containing 16A)
- CCR5 (C-C motif chemokine receptor 5)
- SNCB (synuclein beta)
- STMN1 (stathmin 1)
- PECAM1 (platelet and endothelial cell adhesion molecule 1)
